Buspirone
Homo sapiens, Harmonizome dataset CTD Gene-Chemical Interactions

An azaspiro compound that is 8-azaspiro[4.5]decane-7,9-dione substituted at the nitrogen atom by a 4-(piperazin-1-yl)butyl group which in turn is substituted by a pyrimidin-2-yl group at the nitrogen atom. (Chemical Entities of Biological Interest Ontology, CHEBI_3223)

Link: http://ctdbase.org/detail.go?type=chem&acc=D002065
Set type: chemical
Association: gene-chemical associations by manual literature curation
Measurement: association by literature curation

Genes (12):
ADRA1A, ADRA1D, CAT, CYP2D6, CYP3A4, CYP3A5, HTR1A, HTR2A, PLCB1, POMC, PRL, SLC22A2
